decreased peptide alpha-N-acetyltransferase activity
Schizosaccharomyces pombe, PomBase single-locus phenotype annotations

A molecular function phenotype in which the observed rate of peptide alpha-N-acetyltransferase activity is decreased.

Identifier: FYPO:0007841
Synonyms: decreased protein N-terminal acetyltransferase activity; reduced peptide alpha-N-acetyltransferase activity
Parent terms: is a decreased catalytic activity; is a abnormal peptide alpha-N-acetyltransferase activity

Genes whose perturbation gives this phenotype (1):
- naa30 (NatC N-acetyltransferase complex catalytic subunit Naa30): naa30-Y135A (amino_acid_mutation, Not assayed or wild type, Enzyme assay data) PMID:34019809; naa30-E109A (amino_acid_mutation, Not assayed or wild type, Enzyme assay data) PMID:34019809; naa30-Y71A (amino_acid_mutation, Not assayed or wild type, Enzyme assay data) PMID:34019809; 5 more
